# desomorphine

Organism: Rattus norvegicus
Source: DrugCentral

Targets (4):
- Oprk1 (opioid receptor, kappa 1): pEC50 9.22; gpcr
- Oprm1 (opioid receptor, mu 1): pEC50 9.22; gpcr
- Oprd1 (opioid receptor, delta 1): pEC50 9.22; gpcr
- Sigmar1 (sigma non-opioid intracellular receptor 1): pEC50 9.22; gpcr
